gamma-glutamyl-peptidase activity
Sus scrofa, Gene Ontology annotations

Catalysis of the cleavage of a gamma-linked glutamate bond.

Identifier: GO:0034722
Parent terms: is a cysteine-type peptidase activity; is a omega peptidase activity
Aspect: molecular function
Evidence codes: IBA biological aspect of ancestor; IEA electronic annotation

Genes annotated directly (1):
- GGH (gamma-glutamyl hydrolase): enables, IEA; IBA
